Organism: Homo sapiens
Source: ChEA3 tissue library, heart
Content: genes co-expressed with the factor in samples of this tissue

Co-expressed genes (300):
SMAD5, TMEM106B, SP4, MKLN1, TMEM170B, FAM135A, SENP7, MAP3K2, ZNF12, KLF12, ARHGAP5, MLH3, XIAP, SNX13, ZNF615, VPS54, ZFYVE16, AEBP2, MORC3, CNOT6L, NUFIP2, CEP350, ZBTB10, MARCHF6, ZYG11B,
ELF2, PIK3CA, ZC3H12C, FCHO2, MYO9A, FNIP1, RORA, RP11-213G2.3, APPL1, ZNF33A, PHC3, ATF7IP, CUL5, PTAR1, LNPEP, ATL2, LNX2, BDP1, ZNF776, SETDB2, ATE1, MRPL42, RSBN1, DENND1B, PDS5B,
ATF2, KLHL24, ZFX, UBN2, ZBTB41, TBL1XR1, RAPGEF2, TASOR, ZBTB25, PYGO1, ARFGEF1, CDKAL1, SWT1, ATP8A1, HECTD1, ICE2, ZNF644, GCFC2, PEX13, DYRK1A, TRPM7, CCNT2, GPSM2, N4BP2L2, ZNF480,
AGO3, CENPC, ZDHHC17, ZNF254, ANKRD26, KRIT1, ZNF527, ARL5A, ARHGAP12, ZNF770, MAPK8, ITSN2, FOXN2, C9orf72, TTC21B, ZNF518B, ZNF546, LPP, IKZF2, TUT4, BMPR1A, SLK, ZNF780B, RBAK, SCAF11,
ESCO1, ZNF431, ZNF91, STK3, ERCC6L2, AP5M1, GPALPP1, PCM1, CRYBG3, SOS1, CEP192, RLF, NAA16, PURB, MTMR9, LIFR, PKN2, ZNF548, ANGEL2, STAG1, CAPN7, LRRC57, MPDZ, CLK4, SETX,
USP8, ZNF772, PANK3, BLTP1, FEM1B, KBTBD2, SEPSECS, RBM27, UBR1, RBM26, INO80D, SPATA6, ZNF426, SPG11, MINDY2, ZNF704, ZNF510, CSRNP3, USP25, MRPS30, APC, ATAD2B, EPC2, USP45, LATS1,
RNF144A, NBAS, CEP85L, TCEANC2, BTBD8, ZNF17, AGL, BMPR2, CASD1, ZNF451, DENND4C, SNRNP48, TRMT9B, LRRC58, YOD1, WDFY3, AGO4, ZFP14, KIF1B, TMEM33, THUMPD1, AGTPBP1, LIN7A, NCOA2, LTN1,
SYCP2, BRD10, SUZ12, RICTOR, GUCY1A2, HOOK3, ZNF507, CNTLN, OXR1, LNPK, PJA2, CEP43, SMAD2, SLC16A10, RUFY3, EFCAB7, ZNF141, STYX, KIAA1143, ZNF619, GPBP1, DZIP3, MICU3, ZNF680, PTBP2,
CCDC88A, TRAPPC8, HYCC2, DDX6, UBR3, YIPF6, QKI, ATP11B, CAMSAP2, SMC5, ZNF562, MIER3, EFCAB13, STAM2, ITCH, MTPAP, ZNF250, ZNF432, RANBP2, LIN7C, PTPRG, JMY, LMBR1, MSL2, TOP2B,
KAT6B, VCPIP1, CGGBP1, USF3, RAB33B, PAN3, UBXN7, KRABD5, NR2C2, DGKH, NAA30, IREB2, POLK, DPY19L1P1, ZNF788P, EEIG2, UBE3A, ZNF654, MAP4K3, ZNF721, PPP1R9A, BIRC6, ZNF780A, MANEA, LCORL,
HOMER1, ZNF726, ZDHHC15, CPEB3, LRP6, ATM, CFAP418, UFL1, KMT2E, ZNF283, HIPK3, ASH1L, TFDP2, TNRC6B, RNF19A, PUS7L, HECW2, C3orf70, MAN1A2, SFMBT1, ZNF559, AKAP9, CTNNA3, PDIK1L, LRPPRC,
NPHP3, SPATA7, PCNX1, ZNF585B, JMJD1C, ZNF594, ZCCHC4, FANCL, AKAP11, BKGD, ZNF678, ZNF37BP, RBMS3, FBXO34, PSD3, STOX2, BTBD7, SUMO4, OTULIN, CNKSR3, ZBTB6, INTS2, ETNK1, KMT5B, ZNF606

Transcription factor: ZBTB44 (zinc finger and BTB domain containing 44)
